Organism: Rattus norvegicus
Source: Alliance of Genome Resources disease annotations
Evidence codes: IEA electronic annotation

Associated genes (1):
- Plekhg5 (pleckstrin homology and RhoGEF domain containing G5): implicated via orthology, IEA based on PLEKHG5 (Hsa)

Disease: autosomal recessive distal hereditary motor neuronopathy 4
An autosomal recessive distal hereditary motor neuronopathy characterized by onset in early childhood of rapidly progressing proximal muscle weakness with an early involvement of foot and hand muscles that has material basis in homozygous or compound heterozygous mutation in PLEKHG5 on 1p36.31.
Identifier: DOID:0111213
Synonyms: autosomal recessive distal spinal muscular atrophy 4; autosomal recessive distal spinal muscular atrophy type 4; autosomal recessive lower motor neuron disease with childhood onset; distal hereditary motor neuropathy, autosomal recessive 4; distal spinal muscular atrophy type 4; DSMA4
Parent terms: is a autosomal recessive distal hereditary motor neuronopathy
